Organism: Mus musculus
Source: TFLink, small-scale evidence

Targets (6):
- Prkar1b (protein kinase, cAMP dependent regulatory, type I beta): inferred by curator [TRED]; PMID 17202159
- Mmp21 (matrix metallopeptidase 21): inferred by curator [TRED]; PMID 17202159
- Slc22a6 (solute carrier family 22 (organic anion transporter), member 6): inferred by curator [TRED]; PMID 17202159
- Slc22a8 (solute carrier family 22 (organic anion transporter), member 8): inferred by curator [TRED]; PMID 17202159
- Nkx3-2 (NK3 homeobox 2): inferred by curator [TRRUST]; PMID 23851939, 29087512
- Pdgfra (platelet derived growth factor receptor, alpha polypeptide): inferred by curator [TRRUST]; PMID 29087512, 9826722

Transcription factor: Pax1 (paired box 1)
